Organism: Homo sapiens
Source: Enrichr library Rummagene transcription factors
Set type: gene sets mined from supplementary tables of open-access papers
Resource: https://rummagene.com/

Genes (22):
- RFX7 (regulatory factor X7)
- RBPJ (recombination signal binding protein for immunoglobulin kappa J region)
- RFX1 (regulatory factor X1)
- RREB1 (ras responsive element binding protein 1)
- SNAI1 (snail family transcriptional repressor 1)
- SOX13 (SRY-box transcription factor 13)
- RUNX1 (RUNX family transcription factor 1)
- RFX3 (regulatory factor X3)
- SP1 (Sp1 transcription factor)
- SMAD3 (SMAD family member 3)
- RORA (RAR related orphan receptor A)
- PRDM4 (PR/SET domain 4)
- RELA (RELA proto-oncogene, NF-kB subunit)
- SP2 (Sp2 transcription factor)
- SOX18 (SRY-box transcription factor 18)
- REST (RE1 silencing transcription factor)
- SIX1 (SIX homeobox 1)
- RFX5 (regulatory factor X5)
- RARA (retinoic acid receptor alpha)
- SMAD5 (SMAD family member 5)
- RXRB (retinoid X receptor beta)
- SP4 (Sp4 transcription factor)

Gene set: PMC10327179-media-1.pdf-0-PRDM1 PRDM1
Study: PMC10327179
